Term: brain (part 2 of 2)
Species: Mus musculus
Database: TISSUES (Jensen lab), knowledge channel; confidence from 1 to 5
Description: 1: The portion of the vertebrate central nervous system that constitutes the organ of thought and neural coordination, includes all the higher nervous centers receiving stimuli from the sense organs and interpreting and correlating them to formulate the motor impulses, is made up of neurons and supporting and nutritive structures, is enclosed within the skull, and is continuous with the spinal cord through the foramen magnum. Also named encephalon. 2: A nervous center in invertebrates comparable in position and function to the vertebrate brain.
Identifier: BTO:0000142
Parent terms: part of central nervous system; part of head
Child terms with annotated genes: brain stem (213); forebrain (388); limbic system (225); embryonic brain (321)
Aspect: BrendaTissueOBO
Further genes annotated only to more specific terms: 411

Genes annotated directly: confidence 4, UniProtKB-RC, continued:
Mpp1, Mpp2, Mpp3, Mpp4, Mprip, Mpz, Mras, Mrgbp, Mrgpra6, Mrgprb5, Mrgprb8, Mri1, Mrpl1, Mrpl12, Mrpl14, Mrpl16, Mrpl19, Mrpl2, Mrpl28, Mrpl30, Mrpl33, Mrpl44, Mrpl45, Mrpl47, Mrpl50,
Mrpl57, Mrpl9, Mrps11, Mrps14, Mrps33, Mrps5, Mrps6, Mrps7, Mrps9, Mrrf, Mrtfa, Mrtfb, Ms4a15, Msantd1, Msgn1, Msi2, Msl3, Msmo1, Msra, Msto1, Mt1, Mt3, Mta1, Mta3, Mtch1,
Mtcl1, Mtcl2, Mtcl3, Mtdh, Mterf2, Mtln, Mtmr1, Mtmr12, Mtmr6, Mtmr7, Mtmr9, Mtr, Mtrex, Mtrfr, Mtss2, Mturn, Mtus1, Mtus2, Mustn1, Mvb12b, Mvk, Mxd1, Mxra7, Mxra8, Mybbp1a,
Mybpc3, Mybphl, Mydgf, Myef2, Myef2l, Myg1, Myh10, Myh14, Myh4, Myh9, Myl10, Myo16, Myo18a, Myo1d, Myo5a, Myo5b, Myo6, Myo9a, Myo9b, Myorg, Myot, Myoz2, Mypn, Myrf, Myrip,
Mysm1, Myt1, Myt1l, Mzt1, Mzt2, N4bp1, Naa10, Naa20, Naa30, Naa38, Nab1, Nab2, Nabp2, Naca, Nacad, Nacc1, Nadsyn1, Naga, Nagk, Naip1, Nanp, Nap1l3, Nap1l5, Napb, Napepld,
Napg, Nat14, Nat8l, Nav1, Nav3, Naxd, Nbeal2, Nbn, Ncald, Ncam1, Ncam2, Ncan, Ncapd3, Ncbp2, Ncdn, Nck1, Nck2, Nckap1, Nckipsd, Ncoa1, Ncoa2, Ncoa3, Ncoa5, Ncoa6, Ncoa7,
Ncor2, Ncs1, Ndel1, Ndrg4, Ndst4, Ndufa1, Ndufa3, Ndufa5, Ndufab1, Ndufaf2, Ndufaf5, Ndufaf6, Ndufaf8, Ndufb2, Ndufs3, Ndufs7, Ndufs8, Ndufv1, Nebl, Necab1, Necab2, Necab3, Necap1, Nectin1, Nectin3,
Nedd1, Nedd4, Nedd4l, Nedd8, Nefh, Nefl, Nefm, Negr1, Nek2, Nek3, Nek7, Nell2, Nenf, Neo1, Neto1, Neto2, Neu2, Neu3, Neurl1a, Nf2, Nfasc, Nfat5, Nfatc2, Nfia, Nfix,
Nfkb1, Nfkbie, Nfx1, Ngb, Ngef, Nhsl1, Nhsl2, Nhsl3, Nicol1, Nisch, Nkain2, Nkain4, Nkiras1, Nkx2-9, Nkx3-2, Nkx6-1, Nlgn1, Nlgn2, Nlgn3, Nlk, Nmbr, Nmnat2, Nmral1, Nmrk2, Nms,
Nmt2, Nmur1, Nobox, Noc2l, Noct, Nol8, Nop14, Nop16, Nop56, Nos1, Nos1ap, Nostrin, Notch1, Nova1, Noxred1, Npas1, Npas2, Npas3, Npdc1, Npepps, Npff, Nphp4, Npm1, Nptn, Nptx1,
Nptxr, Npvf, Npy, Npy2r, Npy4r, Nqo1, Nr2c2ap, Nr2f6, Nr3c1, Nr4a2, Nr5a2, Nras, Nrbp2, Nrcam, Nrep, Nrg2, Nrg3, Nrgn, Nrip2, Nrip3, Nrn1, Nrp2, Nrsn1, Nrsn2, Nrxn1,
Nrxn2, Nrxn3, Nsf, Nsg1, Nsg2, Nsmaf, Nsmf, Nsun3, Nt5c1a, Nt5c3b, Nt5dc3, Nt5m, Ntm, Ntmt1, Ntmt2, Ntn1, Ntn3, Ntng1, Ntpcr, Ntrk2, Ntrk3, Ntsr1, Ntsr2, Nuak1, Nubp2,
Nubpl, Nucks1, Nucleolin, Nudcd1, Nudcd3, Nudt10, Nudt11, Nudt14, Nudt19, Nudt21, Nudt3, Nudt4, Nudt7, Nudt9, Nufip2, Numb, Numbl, Nup107, Nup210, Nup214, Nup35, Nup54, Nup62, Nup93, Nwd1,
Nwd2, Nxf1, Nxn, Nxpe2, Nxph1, Nyap1, Nyap2, Nynrin, Oacyl, Oard1, Oas3, Oat, Obox1, Oca2, Ocln, Ocrl, Odam, Odr4, Ofd1, Oga, Ogdh, Ogfod1, Ogfrl1, Olfm3, Oosp3,
Opa1, Opa3, Opalin, Ophn1, Opn5, Oprd1, Oprk1, Oprl1, Oprm1, Or10d1b, Or10j5, Or1m1, Or51e2, Or5g26, Or5h19, Or5k17, Or5p76, Or7e178, Or8a1b, Or8g17, Osbp2, Osbpl10, Osbpl1a, Osbpl2, Osbpl6,
Osbpl8, Osbpl9, Oscp1, Otof, Otol1, Otop3, Otud4, Otud5, Otud6b, Otud7a, Otud7b, Ovca2, Oxct2a, Oxgr1, Oxnad1, P2rx5, P2ry12, P2ry13, P4htm, Pa2g4, Pabir2, Pabpc1, Pabpn1, Pabpn1l, Pacs2,
Pacsin1, Padi2, Pafah1b1, Pag1, Paip1, Paip2, Paip2b, Pak1, Pak3, Pak4, Pak5, Pakap, Pakap-2, Palm, Palm3, Pals1, Pan2, Pank1, Pank4, Panx2, Papola, Papss1, Pard3, Pard6a, Parp12,
Pars2, Patj, Patl1, Patl2, Pax4, Pbx1, Pbxip1, Pcbd1, Pcbd2, Pcbp3, Pcbp4, Pcdh18, Pcdh19, Pcdh8, Pcdha11-2, Pcdha4, Pcdha7, Pcdha9, Pcdhb14, Pcdhb18, Pcdhb6, Pcdhb8, Pcf11, Pcgf5, Pcid2,
Pcif1, Pclo, Pcnp, Pcnx1, Pcnx2, Pcnx3, Pcp2, Pcp4, Pcsk1n, Pcsk2, Pcsk5, Pcyox1, Pcyox1l, Pcyt1b, Pdcd11, Pdcd6ip, Pdcl, Pde10a, Pde11a, Pde12, Pde1a, Pde1b, Pde3a, Pde4a, Pde4dip,
Pde5a, Pde6d, Pde7a, Pde7b, Pde8a, Pde8b, Pde9a, Pdgfrb, Pdha1, Pdhb, Pdhx, Pdk2, Pdk3, Pdlim2, Pdlim3, Pdlim4, Pdlim5, Pdp1, Pdpk1, Pdpr, Pds5b, Pdss2, Pdxp, Pdzd8, Pdzrn3,
Peak1, Peds1, Pef1, Peg3, Pelp1, Penk, Pepf, Per1, Per2, Perm1, Pex10, Pex5l, Pex6, Pex7, Pfdn2, Pfdn5, Pfdn6, Pfkl, Pfn2, Pfn4, Pgam1, Pgam5, Pgbd5, Pgk1, Pglyrp4,
Pgm1, Pgm3, Pgr, Pgs1, Phactr1, Phactr3, Phactr4, Phaf1, Phax, Phb1, Phc3, Pheta1, Phf12, Phf21a, Phf24, Phf6, Phf8, Phgdh, Phka1, Phka2, Phkg1, Phkg2, Phlda3, Phldb1, Phlpp1,
Phospho1, Phospho2, Phyhip, Phyhipl, Pianp, Pias1, Pias3, Pias4, Pick1, Pid1, Pidd1, Pigk, Pik3c3, Pik3ca, Pik3cb, Pik3r1, Pik3r2, Pikfyve, Pin1, Pin4, Pip4k2a, Pip4k2b, Pip4k2c, Pip4p1, Pip5k1b,
Pip5k1c, Pirt, Pithd1, Pitpna, Pitpnb, Pitpnc1, Pitpnm1, Pitpnm2, Pitpnm3, Pitx3, Piwil2, Pja1, Pja2, Pkd2l2, Pkia, Pkib, Pkm, Pkp4, Pla2g15, Pla2g1b, Pla2g2f, Pla2g4e, Pla2g6, Pla2r1, Plaa,
Plaat3, Plag1, Plbd2, Plcb1, Plcd3, Plce1, Plcg1, Plch1, Plch2, Plcl1, Plcl2, Plcxd2, Plcxd3, Pld3, Pld6, Plec, Plekha7, Plekhb1, Plekhg3, Plekhg5, Plekhh1, Plekhm2, Plekho1, Pllp, Plp1,
Plp2, Plp2rt, Plpbp, Plpp3, Plpp4, Plpp6, Plppr1, Plppr2, Plppr3, Plppr4, Pls1, Plscr3, Pltp, Plxna1, Plxna2, Plxna3, Plxna4, Plxnb1, Plxnb2, Plxnb3, Plxnc1, Pm20d1, Pmm1, Pmp22, Pms2,
Pnck, Pnisr, Pnldc1, Pnma5, Pnn, Pnoc, Pnpla6, Pnpla8, Podxl2, Pofut4, Pogk, Poglut1, Pogz, Polr2c, Polr2d, Polr2g, Polr2i, Pomgnt2, Pomk, Pomp, Pon2, Popdc1, Porcn, Pou2af2, Pou3f1,
Pou3f2, Pou4f3, Pou6f1, Ppan, Ppcdc, Ppdpf, Ppfia2, Ppfia3, Ppfibp1, Pphln1, Ppig, Ppih, Ppihl, Ppil1, Ppil3, Ppil4, Ppip5k1, Ppm1a, Ppm1e, Ppm1h, Ppm1l, Ppme1, Ppp1ca, Ppp1cb, Ppp1cc,
Ppp1r10, Ppp1r11, Ppp1r12a, Ppp1r12c, Ppp1r13b, Ppp1r13l, Ppp1r14c, Ppp1r16a, Ppp1r17, Ppp1r1a, Ppp1r1b, Ppp1r1c, Ppp1r21, Ppp1r26, Ppp1r3e, Ppp1r3f, Ppp1r3g, Ppp1r7, Ppp1r9b, Ppp2cb, Ppp2r2c, Ppp2r2d, Ppp2r3c, Ppp2r5b, Ppp3ca,
Ppp3cb, Ppp3r1, Ppp4c, Ppp4r1, Ppp4r2, Ppp4r4, Ppp6c, Ppp6r1, Ppp6r2, Ppp6r3, Pprc1, Pptc7, Ppwd1, Prdm5, Prdm6, Prdx6, Preb, Prelid1, Prelid2, Prelid3a, Prelp, Prep, Prepl, Prex1, Prex2,
Prickle1, Prickle2, Prkaa2, Prkacb, Prkag3, Prkar1b, Prkar2a, Prkar2b, Prkcb, Prkcd, Prkce, Prkcg, Prkci, Prkcq, Prkcz, Prkg1, Prkg2, Prkn, Prkx, Prl7b1, Prlhr, Prmt3, Prmt7, Prmt8, Prnp,
Prodh, Prokr1, Prom1, Prox1, Prox2, Prpf3, Prpf31, Prpf40a, Prpf4b, Prpf6, Prph, Prpsap2, Prr16, Prr5, Prr5l, Prr7, Prrc2a, Prrc2b, Prrc2c, Prrt1, Prrt2, Prrt3, Prrt4, Prss12, Prss22,
Prss28, Prss37, Prss38, Prss40, Prss50, Prune1, Prune2, Prxl2b, Psat1, Psd, Psd2, Psd3, Psen1, Psen2, Psenen, Psip1, Psma1, Psma2, Psma3, Psma4, Psma5, Psma6, Psma7, Psma8, Psmb1,
Psmb7, Psmc6, Psmd1, Psmd14, Psmd5, Psmd9, Psmf1, Psmg4, Pspc1, Ptbp2, Ptchd4, Ptdss1, Ptdss2, Pten, Ptgdr, Ptgds, Ptges3, Ptgfrn, Ptgr1, Pth2, Ptk2, Ptk2b, Ptk7, Ptn, Ptp4a2,
Ptp4a3, Ptpmt1, Ptpn1, Ptpn11, Ptpn12, Ptpn13, Ptpn23, Ptpn3, Ptpn5, Ptpn9, Ptpra, Ptprb, Ptprd, Ptpre, Ptprf, Ptprg, Ptprj, Ptprn, Ptprn2, Ptprr, Ptprs, Ptprt, Ptpru, Ptprz1, Ptrhd1,
Pum1, Pum2, Purb, Purg, Pus1, Pvalb, Pwp1, Pxk, Pxn, Pycard, Pycr2, Pygb, Pygm, Pyroxd2, Qki, Qrich2, Qrsl1, Qtrt1, R3hcc1, R3hdm2, Rab11fip1, Rab11fip2, Rab11fip3, Rab11fip4, Rab15,
Rab23, Rab27b, Rab28, Rab2b, Rab30, Rab31, Rab33a, Rab33b, Rab34, Rab36, Rab37, Rab39b, Rab3a, Rab3b, Rab3c, Rab3gap1, Rab3gap2, Rab3ip, Rab42, Rab43, Rab44, Rab4a, Rab6b, Rab9b, Rabac1,
Rabgap1l, Rabgef1, Rabggtb, Rabif, Rac3, Rack1, Rad17, Rad21, Rad23a, Radil, Raet1e, Rag1, Rai1, Ralgapb, Ralgps1, Ralyl, Ramp1, Ranbp10, Ranbp2, Ranbp3, Ranbp6, Ranbp9, Rap1gap, Rap1gap2, Rap2a,
Rapgef2, Rapgef4, Rapgef5, Rapgefl1, Rasa2, Rasa3, Rasal1, Rasal3, Rasef, Rasgrf1, Rasgrf2, Rasgrp1, Rasgrp2, Rasip1, Rassf5, Raver1, Rb1cc1, Rbbp4, Rbbp5, Rbbp7, Rbfox1, Rbfox2, Rbfox3, Rbm10, Rbm14,
Rbm15b, Rbm17, Rbm26, Rbm27, Rbm3, Rbm33, Rbm5, Rbms1, Rbmx, Rbmx2, Rbp1, Rbp4, Rbsn, Rc3h1, Rc3h2, Rcan1, Rcan2, Rcc2, Rcn1, Rcn2, Rcor1, Rcor3, Rd3, Rdh11, Rdh13,
Reep2, Reep3, Relch, Rell2, Reln, Relt, Reps2, Rere, Resf1, Rexo1, Rfk, Rft1, Rftn2, Rfx4, Rfx6, Rgp1, Rgs10, Rgs12, Rgs13, Rgs14, Rgs16, Rgs17, Rgs20, Rgs6, Rgs7,
Rgs7bp, Rgs8, Rhbdl3, Rhd, Rhob, Rhobtb1, Rhof, Rhpn1, Ric1, Ric8b, Rif1, Rilpl1, Rimbp2, Rimbp3, Rimkla, Rimklb, Rims1, Rims2, Rims3, Rims4, Rin1, Rin3, Riox1, Ripk3, Ripor1,
Ripor2, Rit2, Rlbp1, Rnase11, Rnase12, Rnase13, Rnase6, Rnd1, Rnf103, Rnf11, Rnf112, Rnf114, Rnf121, Rnf14, Rnf141, Rnf144a, Rnf150, Rnf157, Rnf168, Rnf169, Rnf180, Rnf181, Rnf187, Rnf20, Rnf208,
Rnf214, Rnf220, Rnf224, Rnf225, Rnf31, Rnf4, Rnf40, Rnf44, Rnf6, Rnmt, Rnpc3, Ro60, Robo1, Robo2, Rogdi, Rora, Rp2, Rpa2, Rpap1, Rpgr, Rph3a, Rph3al, Rpl10, Rpl10-ps3, Rpl22l1,
Rpl26, Rpl29, Rpl34, Rpl3l, Rpl4, Rpl41, Rplp0, Rprd1a, Rprd1b, Rprd2, Rprm, Rprml, Rps10, Rps6ka2, Rps6ka5, Rpsa, Rrad, Rrn3, Rrp1, Rrp12, Rrp15, Rsbn1, Rsph14, Rspo3, Rspry1,
Rtca, Rtel1, Rtf2, Rtkn, Rtl3, Rtl4, Rtn1, Rtn2, Rtn4, Rtn4ip1, Rtn4rl2, Rubcn, Rufy1, Rufy2, Rufy3, Rufy4, Rundc3a, Rusc2, Ruvbl1, Rxfp2, Rybp, Ryr1, Ryr2, Ryr3, S100a13,
S100a8, S100a9, S100b, S1pr1, S1pr5, Saal1, Sac3d1, Sack1b, Sacm1l, Sacs, Safb, Safb2, Sall2, Sall3, Samd12, Samd14, Samd4, Samd4b, Samd5, Samm50, Samtor, Sanbr, Sap130, Sap30, Sap30l,
Saraf, Sarm1, Sart1, Sash1, Sat2, Satb2, Satl1, Saxo6, Saysd1, Sbf1, Sbno1, Sbspon, Scaf4, Scaf8, Scai, Scamp5, Scap, Scg2, Scg3, Scg5, Schip1, Scimp, Scly, Scml4, Scn1a,
Scn1b, Scn2b, Scn3b, Scn5a, Scn9a, Sco1, Scoc, Scrib, Scrn1, Scyl3, Sdc3, Sde2, Sdf2, Sdf2l1, Sdhaf1, Sdhd, Sdk1, Sdk2, Sdr16c6, Sec14l1, Sec14l2, Sec16a, Sec31a, Secisbp2, Secisbp2l,
Sel1l3, Selenoi, Selenom, Selenos, Selenot, Selenow, Sema3a, Sema4a, Sema4c, Sema4d, Sema4f, Sema6a, Sema6b, Sema6d, Sema7a, Senp2, Senp7, Sept2-2, Septin2, Septin3, Septin4, Septin5, Septin6, Septin7, Septin8,
Serbp1, Sergef, Serinc3, Serinc5, Serpina7, Serpinb1a, Serpinb1b, Serpine2, Sestd1, Setd1b, Setd3, Setd5, Setd6, Setd7, Setdb1, Sez6, Sez6l, Sez6l2, Sf3b5, Sf3b6, Sfmbt2, Sfpq, Sfxn4, Sfxn5, Sgip1,
Sgsm1, Sgsm2, Sgsm3, Sgtb, Sh2b1, Sh2b2, Sh2d4b, Sh2d5, Sh2d7, Sh3bgrl2, Sh3bgrl3, Sh3d19, Sh3gl1, Sh3gl2, Sh3gl3, Sh3glb2, Sh3pxd2b, Sh3rf1, Sh3rf3, Shank1, Shank2, Shank3, Shb, Shc3, Shf,
Shisa4, Shisa6, Shisa7, Shisal1, Shoc2, Shroom4, Shtn1, Sidt1, Sidt2, Sik3, Sike1, Sin3b, Sipa1l1, Sipa1l2, Sipa1l3, Sirpa, Sirt2, Sirt3, Sirt5, Six4, Ska2, Ski, Skor1, Skp1, Slain1,
Slc10a5, Slc10a6, Slc12a5, Slc12a7, Slc12a9, Slc13a3, Slc14a2, Slc15a2, Slc15a5, Slc17a4, Slc17a6, Slc17a7, Slc1a1, Slc1a2, Slc1a3, Slc1a4, Slc1a6, Slc20a1, Slc22a5, Slc23a2, Slc24a3, Slc25a11, Slc25a14, Slc25a16, Slc25a18,
Slc25a19, Slc25a25, Slc25a4, Slc25a40, Slc25a43, Slc25a5, Slc25a51, Slc26a3, Slc27a4, Slc29a3, Slc2a1, Slc2a13, Slc2a3, Slc2a6, Slc30a1, Slc30a3, Slc30a7, Slc30a9, Slc32a1, Slc34a3, Slc35c1, Slc35f1, Slc35f4, Slc35f6, Slc35g1,
Slc35g2, Slc38a1, Slc38a2, Slc38a3, Slc38a6, Slc39a1, Slc39a10, Slc39a12, Slc39a14, Slc39a3, Slc39a6, Slc39a9, Slc3a2, Slc43a2, Slc44a1, Slc44a2, Slc45a1, Slc45a4, Slc4a1, Slc4a10, Slc4a3, Slc4a4, Slc5a10, Slc5a3, Slc5a5,
Slc5a6, Slc6a1, Slc6a11, Slc6a12, Slc6a13, Slc6a15, Slc6a17, Slc6a3, Slc6a5, Slc6a7, Slc6a8, Slc6a9, Slc7a10, Slc7a14, Slc7a2, Slc7a4, Slc7a5, Slc7a8, Slc8a1, Slc8a2, Slc9a4, Slc9a5, Slc9a7, Slc9a8, Slit1,
Slitrk2, Slitrk3, Slitrk4, Slk, Sltm, Slx1b, Slx4, Smad3, Smap1, Smap2, Smarca2, Smarca5, Smarcad1, Smarcal1, Smarcb1, Smarcc2, Smarcd1, Smarcd3, Smc5, Smc6, Smco1, Smg1, Smg6, Smg7, Smim11,
Smim12, Smim13, Smim24, Smim3, Smoc2, Smpd3, Smpdl3a, Smr3a, Sms, Smyd5, Snap25, Snap29, Snap47, Snap91, Snapin, Sncb, Sncg, Sned1, Snf8, Snn, Snph, Snrk, Snrnp40, Snrpa, Snrpa1,
Snrpb, Snrpc, Snrpg, Snrpn, Sntg2, Snupn, Snurf, Snx10, Snx15, Snx16, Snx17, Snx19, Snx24, Snx3, Snx30, Snx6, Snx8, Sobp, Sohlh1, Son, Sorbs2, Sorcs1, Sorcs2, Sorcs3, Sorl1,
Sos2, Sox5, Sp3, Sp9, Spaca6, Spag1, Spag16, Spag7, Spag9, Sparcl1, Spart, Spast, Spata1, Spata13, Spata18, Spata2l, Spata6l, Spcs2, Spcs3, Specc1, Specc1l, Spef2, Speg, Spen, Spg11,
Spg21, Spg7, Sphkap, Spice1, Spink10, Spink12, Spink4, Spint4, Spire1, Spns3, Spock2, Spock3, Spon1, Spout1, Spp1, Spp2, Sppl2b, Spred1, Spred3, Sprr1b, Sprr3, Sprtn, Spryd4, Spsb3, Sptan1,
Sptb, Sptbn1, Src, Srcin1, Srd5a2, Srd5a3, Srgap1, Srgap2, Srgap3, Srl, Srp9, Srr, Srrm1, Srrm2, Srsf1, Srsf2, Srsf6, Ss18l1, Ssbp3, Ssh2, Ssh3, Ssr4, Sst, Sstr1, Sstr3,
Sstr4, Sstr5, Ssx2ip, St18, St3gal1, St3gal2, St3gal3, St3gal4, St3gal5, St3gal6, St6gal1, St6gal2, St6galnac1, St7l, St8sia1, St8sia2, St8sia3, St8sia5, Stac2, Stag3, Stambpl1, Stard10, Stard5, Stard8, Stard9,
Stat2, Stat3, Stau1, Steap2, Stfa2, Stfa2l1, Stk11, Stk25, Stk31, Stk32c, Stk38l, Stk39, Stmn1, Stmn2, Stmn3, Stoml3, Ston2, Stpg3, Strada, Strbp, Strip2, Stt3b, Stub1, Stum, Stx17,
Stx1a, Stx1b, Stx7, Stx8, Stxbp4, Stxbp5, Stxbp5l, Stxbp6, Sugp1, Sugp2, Sult2a6, Sult4a1, Sumo2, Supt20, Supt5, Supt6, Supt7l, Supv3l1, Suv39h1, Suz12, Sv2a, Sv2b, Sv2c, Svil, Svop,
Svs6, Swi5, Sybu, Syce1l, Sycp1, Syn1, Syn2, Syn3, Syna, Synb, Syndig1, Syndig1l, Syne1, Syngap1, Syngr1, Syngr3, Synj1, Synj2, Synm, Synpo, Synpo2l, Synpr, Syp, Sys1, Syt1,
Syt10, Syt11, Syt12, Syt13, Syt15, Syt17, Syt2, Syt3, Syt4, Syt7, Syt9, Sytl2, Szt2, Taar1, Taar2, Taar3, Taar7f, Taar8b, Taar8c, Taar9, Tab2, Tac1, Tacc1, Tacr3, Taf1a,
Taf1b, Tafa1, Tafa2, Tagln, Tagln2, Tagln3, Taldo1, Tamalin, Tanc2, Tango2, Tango6, Taok1, Taok2, Tapt1, Tardbp, Tars1, Tars2, Tas2r117, Tas2r130, Tas2r140, Tasor, Tax1bp1, Tbc1d1, Tbc1d10a, Tbc1d10b,
Tbc1d12, Tbc1d14, Tbc1d23, Tbc1d25, Tbc1d2b, Tbc1d30, Tbc1d4, Tbc1d5, Tbc1d7, Tbc1d8b, Tbc1d9, Tbc1d9b, Tbcc, Tbce, Tbcel, Tbck, Tbk1, Tbpl1, Tbr1, Tbrg1, Tbx19, Tbx21, Tbx6, Tceal3, Tceal5,
Tcf12, Tcf20, Tcf23, Tcf25, Tcf4, Tcp1, Tcp11l1, Tcte3, Tdp2, Tdrd7, Tdrkh, Tdrp, Tecpr1, Teddm1a, Tektip1, Tektl1, Ten1, Tenm1, Tenm2, Tenm3, Tenm4, Terf2, Tesc, Tesk1, Tesk2,
Tet2, Tex10, Tex26, Tex9, Tfam, Tfdp2, Tfip11, Tgfbr1, Tgfbr2, Tgfbrap1, Th, Thada, Thap4, Thbs4, Them4, Them6, Themis, Thg1l, Thnsl1, Thop1, Thrap3, Thsd7a, Thtpa, Thy1, Tial1,
Tiam1, Tiam2, Tigd3, Timcc, Timm10, Timp2, Tjp1, Tjp2, Tkt, Tktl2, Tlcd5, Tle4, Tlk1, Tlk2, Tll2, Tln1, Tln2, Tlr8, Tlx2, Tlx3, Tm9sf2, Tmc2, Tmc6, Tmcc1, Tmcc2,
Tmeff1, Tmeff2, Tmem11, Tmem126b, Tmem131, Tmem132a, Tmem132d, Tmem132e, Tmem163, Tmem167, Tmem169, Tmem170, Tmem176a, Tmem179b, Tmem182, Tmem185a, Tmem19, Tmem200a, Tmem202, Tmem205, Tmem212, Tmem222, Tmem229a, Tmem232, Tmem237,
Tmem238, Tmem240, Tmem245, Tmem25, Tmem253, Tmem256, Tmem259, Tmem263, Tmem266, Tmem278, Tmem33, Tmem35a, Tmem38a, Tmem41b, Tmem50b, Tmem52b, Tmem63b, Tmem63c, Tmem65, Tmem74, Tmem87a, Tmem8b, Tmem9, Tmem92, Tmem94,
Tmem9b, Tmf1, Tmod2, Tmpo, Tmprss11f, Tmprss5, Tmsb10, Tmsb10b, Tmsb4x, Tmub1, Tmx4, Tnc, Tnfaip8, Tnfaip8l3, Tnfrsf19, Tnfrsf21, Tnfsf18, Tnik, Tnip1, Tnk2, Tnn, Tnni3k, Tnr, Tnrc6b, Tnrc6c,
Tns2, Togaram1, Tom1l2, Tomm34, Tomm40, Top1mt, Top2b, Tor1a, Tor1aip1, Tor1b, Tox4, Tpd52l1, Tpgs1, Tph2, Tpi1, Tpk1, Tppp, Tpr, Tprg1l, Tprn, Tpt1, Tra2a, Tra2b, Traf3, Traf4,
Trak1, Trappc14, Trappc2, Trappc2l, Trappc4, Trappc5, Trappc6b, Treml1, Trhde, Triap1, Tril, Trim13, Trim2, Trim21, Trim24, Trim28, Trim3, Trim32, Trim33, Trim36, Trim37, Trim38, Trim40, Trim41, Trim44,
Trim46, Trim6, Trim72, Trim8, Trim9, Triobp, Trip6, Trir, Trmt1, Trmt10c, Trmt112, Trmt5, Trmt61a, Trmt9b, Trnau1ap, Trp53bp1, Trpa1, Trpc3, Trpc4, Trpc5, Trpc6, Trpv2, Tsc1, Tsc22d1, Tsc22d3,
Tsen15, Tsg101, Tshz1, Tshz2, Tshz3, Tsnax, Tspan13, Tspan14, Tspan2, Tspan5, Tspan6, Tspan7, Tspoap1, Tspyl2, Tspyl4, Tspyl5, Tsr2, Tsr3, Tstd3, Ttbk1, Ttbk2, Ttc14, Ttc19, Ttc23l, Ttc28,
Ttc3, Ttc39b, Ttc39c, Ttc5, Ttc9, Ttl, Ttll5, Ttn, Ttyh1, Ttyh3, Tuba1c, Tuba3a, Tuba3b, Tuba4a, Tuba8, Tubal3, Tubb1, Tubb2b, Tubb3, Tubb4a, Tubg1, Tubgcp2, Tubgcp3, Tubgcp6, Tulp4,
Tut4, Twf1, Twf2, Txlnb, Txndc16, Txndc5, Txnl1, Txnrd3, Tyro3, Tysnd1, Tyw3, Tyw5, U2af1l4, Uap1, Uap1l1, Ubap2, Ubap2l, Ubash3b, Ube2a, Ube2b, Ube2d1, Ube2e1, Ube2e3, Ube2g2, Ube2h,
Ube2k, Ube2m, Ube2q1, Ube2r2, Ube2v2, Ube2z, Ube3b, Ube3c, Ubl3, Ubl7, Ublcp1, Ubn2, Ubp1, Ubqln1, Ubqln4, Ubr3, Ubr4, Ubr5, Ubtf, Ubtfl1, Ubxn6, Uchl1, Uck1, Ufd1, Ufl1,
Ufm1, Ufsp1, Ugt8a, Uhmk1, Ulk1, Ulk2, Unc119, Unc119b, Unc13a, Unc13c, Unc13d, Unc5a, Unc5c, Unc79, Unc80, Unk, Upk3a, Uprt, Uqcc1, Uqcc2, Uqcc3, Uri1, Urm1, Use1, Usp11,
Usp14, Usp15, Usp19, Usp20, Usp22, Usp26, Usp34, Usp42, Usp43, Usp47, Usp48, Usp54, Usp8, Ust, Utp4, Uts2b, Uvssa, V1ra8, Vamp1, Vamp2, Vamp7, Vapa, Vat1l, Vav3, Vax1,
Vcam1, Vcan, Vcpkmt, Vdac1, Vdac2, Vegfb, Vhl, Vipr2, Virma, Vkorc1l1, Vldlr, Vmn1r43, Vmn1r44, Vmn1r53, Vps11, Vps13b, Vps13c, Vps16, Vps26b, Vps26c, Vps33b, Vps35l, Vps37a, Vps37b, Vps37c,
Vps39, Vps4a, Vps52, Vps8, Vps9d1, Vsnl1, Vstm2a, Vstm2b, Vti1a, Vti1b, Vwc2, Wac, Wapl, Wars2, Wasf1, Wasf3, Washc1, Washc2, Washc3, Washc4, Washc5, Wasl, Wbp11, Wbp2, Wdfy1,
Wdr1, Wdr11, Wdr13, Wdr18, Wdr19, Wdr24, Wdr26, Wdr33, Wdr41, Wdr45, Wdr45b, Wdr47, Wdr48, Wdr54, Wdr55, Wdr59, Wdr7, Wdr81, Wdr82, Wdr83, Wdr91, Wfdc13, Wfdc3, Wfdc6b, Wfs1,
Whrn, Wipf1, Wipf2, Wipf3, Wipi2, Wiz, Wnk2, Wnk3, Wnt10a, Wnt10b, Wnt2b, Wsb2, Wscd1, Wscd2, Wwc1, Wwox, Xiap, Xkr4, Xkr9, Xkrx, Xpnpep3, Xpo5, Xpo6, Xpo7, Xpr1,
Xrcc1, Xrn1, Xrn2, Xrra1, Ybx3, Yeats2, Yes1, Yipf4, Yjefn3, Yod1, Ypel5, Yrdc, Ythdc2, Ythdf1, Ywhab, Ywhae, Ywhag, Ywhah, Ywhaq, Zbed4, Zbtb14, Zbtb18, Zbtb20, Zbtb3, Zbtb4,
Zbtb43, Zc2hc1a, Zc3h10, Zc3h11a, Zc3h11a-2, Zc3h12c, Zc3h13, Zc3h14, Zc3h3, Zc3hc1, Zcchc14, Zcchc7, Zdhhc1, Zdhhc14, Zdhhc17, Zdhhc23, Zdhhc3, Zdhhc5, Zdhhc8, Zeb1, Zeb2, Zer1, Zfand2b, Zfp14, Zfp142,
Zfp148, Zfp207, Zfp26, Zfp276, Zfp30, Zfp318, Zfp326, Zfp329, Zfp335, Zfp365, Zfp36l2, Zfp382, Zfp46, Zfp516, Zfp518a, Zfp518b, Zfp521, Zfp536, Zfp541, Zfp551, Zfp574, Zfp592, Zfp609, Zfp652, Zfp667,
Zfp687, Zfp704, Zfp750, Zfp787, Zfp800, Zfp91, Zfyve1, Zfyve16, Zfyve28, Zgpat, Zhx2, Zic5, Zkscan14, Zmat1, Zmiz2, Zmym2, Zmym3, Zmym4, Zmynd19, Znhit6, Znrf3, Znrf4, Zpr1, Zranb2, Zrsr2,
Zrsr2-ps1, Zscan10, Zscan21, Zswim5, Zswim6, Zswim8, Zw10, Zwint, Zxdb, Zyg11b, Zyx
